Relations of Homo sapiens PRRT3 in curated interaction databases, through Pathway Commons

PRRT3 interacts with PTPRD (BioGRID) [PMID 33961781]; TMEM17 (IntAct/BioGRID) [PMID 26638075]; VIRMA (BioGRID) [PMID 29507755].